Organism: Mus musculus
Source: Alliance of Genome Resources curated wild-type expression
Aspect: anatomical structure

Genes expressed here (163):
- Fry: (TS23, RNA in situ) PMID:21267068
- Mir770: (TS23, RNA in situ) PMID:21267068
- Mapk8ip2: (TS23, RNA in situ) PMID:21267068
- Zc3h7a: (TS23, RNA in situ) PMID:21267068
- Enpp2: (TS23, RNA in situ) PMID:21267068
- Mir34b: (TS23, RNA in situ) PMID:21267068
- Klf2 (Kruppel-like transcription factor 2 (lung)): (TS23, RNA in situ) PMID:21267068
- Plcg2: (TS23, RNA in situ) PMID:21267068
- Mir292: (TS23, RNA in situ) PMID:21267068
- Hsd17b4: (TS23, RNA in situ) PMID:21267068
- Gli3: (TS23, RNA in situ) PMID:21267068
- Tmem50b: (TS23, RNA in situ) PMID:21267068
- Col10a1: (TS23, RNA in situ) PMID:21267068
- Brpf3: (TS23, RNA in situ) PMID:21267068
- Tcf7l2: (TS23, RNA in situ) PMID:21267068
- Egfr: (TS23, RNA in situ) PMID:21267068
- Col4a6: (TS23, RNA in situ) PMID:21267068
- Hs6st2: (TS23, RNA in situ) PMID:21267068
- Kcnmb1: (TS23, RNA in situ) PMID:21267068
- Tle2: (TS23, RNA in situ) PMID:21267068
- Zfp469: (TS23, RNA in situ) PMID:21267068
- Foxp2: (TS23, RNA in situ) PMID:21267068
- Por: (TS23, RNA in situ) PMID:21267068
- Cthrc1: (TS23, RNA in situ) PMID:21267068
- Sox4: (TS23, RNA in situ) PMID:21267068
- Fgfrl1 (fibroblast growth factor receptor-like 1): (TS23, RNA in situ) PMID:21267068
- Jun: (TS23, RNA in situ) PMID:21267068
- Grin2a: (TS23, RNA in situ) PMID:21267068
- Mycl: (TS23, RNA in situ) PMID:21267068
- Cenps: (TS23, RNA in situ) PMID:21267068
- H2-T22: (TS23, RNA in situ) PMID:21267068
- Ndrg2: (TS23, RNA in situ) PMID:21267068
- Fmod: (TS23, RNA in situ) PMID:21267068
- Pcdh11x: (TS23, RNA in situ) PMID:21267068
- Runx1: (TS23, RNA in situ) PMID:21267068
- Uhrf1 (ubiquitin-like, containing PHD and RING finger domains, 1): (TS23, RNA in situ) PMID:21267068
- Hmga2: (TS23, RNA in situ) PMID:21267068
- Ism1: (TS23, RNA in situ) PMID:21267068
- Nexmif: (TS23, RNA in situ) PMID:21267068
- Phf14: (TS23, RNA in situ) PMID:21267068
- Scx: (TS23, RNA in situ) PMID:21267068
- Spmip6: (TS23, RNA in situ) PMID:21267068
- Fbln2: (TS23, RNA in situ) PMID:21267068
- Mia: (TS23, RNA in situ) PMID:21267068
- Prickle1: (TS23, RNA in situ) PMID:21267068
- Supt16: (TS23, RNA in situ) PMID:21267068
- Disp1: (TS23, RNA in situ) PMID:21267068
- P4ha3: (TS23, RNA in situ) PMID:21267068
- Haus4: (TS23, RNA in situ) PMID:21267068
- Mir434 (microRNA 434): (TS23, RNA in situ) PMID:21267068
- Caly (calcyon neuron-specific vesicular protein): (TS23, RNA in situ) PMID:21267068
- Ncmap: (TS23, RNA in situ) PMID:21267068
- Bmp3: (TS23, RNA in situ) PMID:21267068
- Jdp2: (TS23, RNA in situ) PMID:21267068
- Aqp1: (TS23, RNA in situ) PMID:21267068
- Peli2: (TS23, RNA in situ) PMID:21267068
- Pamr1: (TS23, RNA in situ) PMID:21267068
- Pdzrn4: (TS23, RNA in situ) PMID:21267068
- Hoxa13: (TS23, RNA in situ) PMID:21267068
- Cdh13: (TS23, RNA in situ) PMID:21267068
- Matn3: (TS23, RNA in situ) PMID:21267068
- Slc7a3: (TS23, RNA in situ) PMID:21267068
- Clca3a1: (TS23, RNA in situ) PMID:21267068
- Cebpz: (TS23, RNA in situ) PMID:21267068
- Pcsk6: (TS23, RNA in situ) PMID:21267068
- Creb5: (TS23, RNA in situ) PMID:21267068
- Col19a1: (TS23, RNA in situ) PMID:21267068
- Gli1: (TS23, RNA in situ) PMID:21267068
- Slc29a1: (TS23, RNA in situ) PMID:21267068
- Plekhb1: (TS23, RNA in situ) PMID:21267068
- Hes1: (TS23, RNA in situ) PMID:21267068
- Smoc1: (TS23, RNA in situ) PMID:21267068
- Epha7: (TS23, RNA in situ) PMID:21267068
- Zim1: (TS23, RNA in situ) PMID:21267068
- Cdkl4 (cyclin dependent kinase like 4): (TS23, RNA in situ) PMID:21267068
- Ccn2: (TS23, RNA in situ) PMID:21267068
- Chad: (TS23, RNA in situ) PMID:21267068
- Cytl1: (TS23, RNA in situ) PMID:21267068
- Emx2: (TS23, RNA in situ) PMID:21267068
- Bcl9l: (TS23, RNA in situ) PMID:21267068
- Irx1: (TS23, RNA in situ) PMID:21267068
- Klk7: (TS23, RNA in situ) PMID:21267068
- Fibin: (TS23, RNA in situ) PMID:21267068
- Ihh (Indian hedgehog): (TS23, RNA in situ) PMID:21267068
- Gale: (TS23, RNA in situ) PMID:21267068
- Mir300: (TS23, RNA in situ) PMID:21267068
- Acot6: (TS23, RNA in situ) PMID:21267068
- Crispld1: (TS23, RNA in situ) PMID:21267068
- Pth1r: (TS23, RNA in situ) PMID:21267068
- Lpar4: (TS23, RNA in situ) PMID:21267068
- Lmbrd2 (LMBR1 domain containing 2): (TS23, RNA in situ) PMID:21267068
- Tox: (TS23, RNA in situ) PMID:21267068
- Rimklb (ribosomal modification protein rimK-like family member B): (TS23, RNA in situ) PMID:21267068
- Ier5l: (TS23, RNA in situ) PMID:21267068
- Copb1: (TS23, RNA in situ) PMID:21267068
- Tgfbi: (TS23, RNA in situ) PMID:21267068
- Itpr3: (TS23, RNA in situ) PMID:21267068
- Col9a1: (TS23, RNA in situ) PMID:21267068
- Runx2: (TS23, RNA in situ) PMID:21267068
- Tnmd: (TS23, RNA in situ) PMID:21267068
- Cit: (TS23, RNA in situ) PMID:21267068
- Efnb1: (TS23, RNA in situ) PMID:21267068
- Tcam1: (TS23, RNA in situ) PMID:21267068
- Btbd3: (TS23, RNA in situ) PMID:21267068
- Cmtm5: (TS23, RNA in situ) PMID:21267068
- Stard3nl: (TS23, RNA in situ) PMID:21267068
- Marchf2: (TS23, RNA in situ) PMID:21267068
- Dbx2: (TS23, RNA in situ) PMID:21267068
- Osr1: (TS23, RNA in situ) PMID:21267068
- Eme1: (TS23, RNA in situ) PMID:21267068
- Pou3f3: (TS23, RNA in situ) PMID:21267068
- Foxf2: (TS23, RNA in situ) PMID:21267068
- Emp3: (TS23, RNA in situ) PMID:21267068
- Fat3: (TS23, RNA in situ) PMID:21267068
- Col27a1: (TS23, RNA in situ) PMID:21267068
- Esx1: (TS23, RNA in situ) PMID:21267068
- Hand2: (TS23, RNA in situ) PMID:21267068
- Clcn2 (chloride channel, voltage-sensitive 2): (TS23, RNA in situ) PMID:21267068
- Erg (ETS transcription factor): (TS23, RNA in situ) PMID:21267068
- Sult1c2: (TS23, RNA in situ) PMID:21267068
- Runx3: (TS23, RNA in situ) PMID:21267068
- Zc3h18: (TS23, RNA in situ) PMID:21267068
- Slc44a1: (TS23, RNA in situ) PMID:21267068
- Foxc2: (TS23, RNA in situ) PMID:21267068
- Lrrtm1 (leucine rich repeat transmembrane neuronal 1): (TS23, RNA in situ) PMID:21267068
- Epb41l1: (TS23, RNA in situ) PMID:21267068
- Lars1: (TS23, RNA in situ) PMID:21267068
- Mir350: (TS23, RNA in situ) PMID:21267068
- E330013P04Rik: (TS23, RNA in situ) PMID:21267068
- Daam2: (TS23, RNA in situ) PMID:21267068
- Slc38a2: (TS23, RNA in situ) PMID:21267068
- Wwp2: (TS23, RNA in situ) PMID:21267068
- Stat3 (signal transducer and activator of transcription 3): (TS23, RNA in situ) PMID:21267068
- Slc35e3: (TS23, RNA in situ) PMID:21267068
- Ptch1: (TS23, RNA in situ) PMID:21267068
- Serpine2: (TS23, RNA in situ) PMID:21267068
- Kcnmb4: (TS23, RNA in situ) PMID:21267068
- Col2a1: (TS23, RNA in situ) PMID:21267068
- Slc27a1: (TS23, RNA in situ) PMID:21267068
- Nog: (TS23, RNA in situ) PMID:21267068
- Sorbs2: (TS23, RNA in situ) PMID:21267068
- Abtb2 (ankyrin repeat and BTB domain containing 2): (TS23, RNA in situ) PMID:21267068
- Wscd2: (TS23, RNA in situ) PMID:21267068
- Fsd2: (TS23, RNA in situ) PMID:21267068
- Scn5a: (TS23, RNA in situ) PMID:21267068
- Foxq1: (TS23, RNA in situ) PMID:21267068
- Mir485: (TS23, RNA in situ) PMID:21267068
- Fkbp9: (TS23, RNA in situ) PMID:21267068
- Flnb: (TS23, RNA in situ) PMID:21267068
- Asb4: (TS23, RNA in situ) PMID:21267068
- Grin3a: (TS23, RNA in situ) PMID:21267068
- Robo1: (TS23, RNA in situ) PMID:21267068
- Mir140: (TS23, RNA in situ) PMID:21267068
- Trmt10c: (TS23, RNA in situ) PMID:21267068
- Nans: (TS23, RNA in situ) PMID:21267068
- Gm5648: (TS23, RNA in situ) PMID:21267068
- Fzd9: (TS23, RNA in situ) PMID:21267068
- Scrg1: (TS23, RNA in situ) PMID:21267068
- Itgb8: (TS23, RNA in situ) PMID:21267068
- Cspg4: (TS23, RNA in situ) PMID:21267068
- Serinc5: (TS23, RNA in situ) PMID:21267068
- Mettl22: (TS23, RNA in situ) PMID:21267068
- Camkv: (TS23, RNA in situ) PMID:21267068

Structure: hindlimb digit 3 phalanx
Identifier: EMAPA:19128
Parent terms: is a hindlimb phalanx; part of hindlimb digit 3
